Organism: Macaca mulatta
Source: Gene Ontology annotations
Aspect: molecular function
Evidence codes: IEA electronic annotation

Genes annotated directly (2):
- IL3 (interleukin 3): enables, IEA
- RNF41 (ring finger protein 41): enables, IEA

GO term: interleukin-3 receptor binding
Binding to an interleukin-3 receptor.
Identifier: GO:0005135
Parent terms: is a cytokine receptor binding; is a growth factor receptor binding
